Organism: Drosophila melanogaster
Source: Gene Ontology annotations
Aspect: molecular function
Evidence codes: IBA biological aspect of ancestor; IEA electronic annotation; ISS sequence or structural similarity

Genes annotated directly (1):
- tzn (tenzing norgay): enables, IEA; ISS; IBA

GO term: hydroxyacylglutathione hydrolase activity
Catalysis of the reaction: an S-(2-hydroxyacyl)glutathione + H2O = a 2-hydroxy carboxylate + glutathione + H+.
Identifier: GO:0004416
Parent terms: is a thiolester hydrolase activity
